Organism: Mus musculus
Source: Gene Ontology annotations
Aspect: biological process
Evidence codes: IDA direct assay; IEA electronic annotation; IMP mutant phenotype; ISO sequence orthology; TAS traceable author statement

Genes annotated directly (11):
- Hmgb1 (high mobility group box 1): involved in, IEA; ISO
- Relb (Relb proto-oncogene, NFKB subunit): acts upstream of or within, IMP (results in acquisition of features of T-helper 1 cell) PMID:16081776
- Gadd45g (growth arrest and DNA-damage-inducible 45 gamma): acts upstream of or within, TAS PMID:12213961
- Il18r1 (interleukin 18 receptor 1): acts upstream of or within, IMP (results in acquisition of features of T-helper 1 cell) PMID:10227969
- Cracr2a (calcium release activated channel regulator 2A): involved in, IMP PMID:29987160; ISO
- Nfkbiz (nuclear factor of kappa light polypeptide gene enhancer in B cells inhibitor, zeta): involved in, IMP PMID:31182790
- Tmem98 (transmembrane protein 98): involved in, IDA PMID:25946230
- Il10 (interleukin 10): involved in, IEA; ISO
- Sema4a (sema domain, immunoglobulin domain (Ig), transmembrane domain (TM) and short cytoplasmic domain, (semaphorin) 4A): involved in, IMP PMID:15780988
- Lef1 (lymphoid enhancer binding factor 1): involved in, IDA PMID:18579517
- Stat4 (signal transducer and activator of transcription 4): involved in, ISO

Genes annotated directly: acts upstream of or within, ISO (5):
- Il12rb2 (interleukin 12 receptor, beta 2)
- Il12a (interleukin 12a)
- Jak2 (Janus kinase 2)
- Il12rb1 (interleukin 12 receptor, beta 1)
- Il12b (interleukin 12b)

Further genes annotated to more specific terms (5):
Il4, Mtor, Spn, Stat6, Tbx21

GO term: T-helper 1 cell differentiation
The process in which a relatively unspecialized T cell acquires the specialized features of a T-helper 1 (Th1) cell. A Th1 cell is a CD4-positive, alpha-beta T cell that has the phenotype T-bet-positive and produces interferon-gamma.
Identifier: GO:0045063
Parent terms: is a alpha-beta T cell activation involved in immune response; is a T cell differentiation involved in immune response; is a T-helper cell differentiation; part of T-helper 1 type immune response
Child terms with annotated genes: T-helper 1 cell lineage commitment (5)
